Organism: Mus musculus
Source: DIANA-TarBase v9

Targets supported by HITS-CLIP (3):
- Bcas2 (BCAS2 pre-mRNA processing factor)
- Atp1a1 (ATPase, Na+/K+ transporting, alpha 1 polypeptide)
- Stat4 (signal transducer and activator of transcription 4)

microRNA: mmu-miR-6938-5p
